# UTP-C complex (GO:0034456)

Organism: Mus musculus
Source: miEAA, GO Annotations indirect mature

microRNAs (1):
- mmu-miR-7b-5p
